Organism: Homo sapiens
Source: Enrichr library GO Cellular Component 2026
Set type: genes annotated to a Gene Ontology cellular component
Resource: http://www.geneontology.org/

Genes (439):
ABCA2, ABCB11, ABCB6, ABCG4, ABHD17A, ABHD17B, ABHD17C, ABHD6, ACAP1, ACAP2, ACAP3, ADRB2, ANKFY1, ANTXR1, ANTXR2, ANXA1, ANXA2, ANXA6, ANXA8, AP2A1, AP2A2, AP2B1, AP2M1, AP2S1, AP3D1,
APH1A, APH1B, APOB, APP, APPL1, APPL2, ARF6, ARHGAP1, ARHGAP10, ARHGAP26, ARL8B, ATG16L1, ATG9A, ATG9B, ATP10B, ATP11B, ATP13A2, ATP13A3, ATP13A4, ATP13A5, ATP6AP1, ATP6AP2, ATP6V0A1, ATP6V0A2, ATP6V0A4,
ATP6V0B, ATP6V0C, ATP6V0D1, ATP6V0D2, ATP6V0E1, ATP6V0E2, ATP6V1A, ATP6V1D, ATP6V1F, ATP6V1H, ATP7A, ATP9A, AXL, B2M, BACE1, BAIAP3, BOK, CAV1, CCDC22, CCDC93, CD14, CD207, CD209, CD274, CD63,
CD68, CD8B, CDC50A, CDH1, CFTR, CHMP1B, CHMP6, CLCN3, CLCN4, CLCN5, CLCN6, CLDN1, CLIP3, CLN3, CLTA, CLTC, CMTM6, COMMD1, COMMD10, COMMD2, COMMD3, COMMD4, COMMD5, COMMD6, COMMD7,
COMMD8, COMMD9, CORO1C, CTSD, CX3CR1, CYB561A3, DAGLA, DCSTAMP, DCTN1, DENND10, DKK1, DNAJC13, DOP1B, DYSF, ECE1, EEA1, EGFR, EHD1, EHD2, EHD3, EHD4, ENTREP1, EPHA4, EPHB1, ERBB2,
FCGR1A, FCMR, FFAR4, FIG4, FLT3, FZD5, FZD7, GGA1, GGA2, GGA3, GOSR2, GPR65, GRIA1, HAVCR1, HFE, HLA-A, HLA-B, HLA-C, HLA-DMA, HLA-DMB, HLA-DOA, HLA-DOB, HLA-DPA1, HLA-DPB1, HLA-DQA1,
HLA-DQA2, HLA-DQB1, HLA-DQB2, HLA-DRA, HLA-DRB1, HLA-DRB3, HLA-DRB4, HLA-DRB5, HLA-E, HLA-F, HLA-G, IFITM2, IFITM3, IGF2R, INPP5F, INSR, IRAK1, IRAK2, IRAK4, IRF7, ITGB1, KCNH1, KCNK6, KIF13A, KIR2DL4,
KREMEN2, LAMP1, LAMP2, LAMP3, LAMP5, LAMTOR1, LAMTOR2, LAMTOR3, LAMTOR4, LAMTOR5, LAPTM4A, LAPTM4B, LDLR, LDLRAD4, LLGL1, LRP6, LY96, LZTR1, MAP3K7, MARCHF1, MARCHF8, MCOLN1, MERTK, MFSD8, MICAL1,
MICALL1, MON2, MR1, MRC1, MREG, MTMR4, MVB12A, MVB12B, MYD88, MYO1B, MYOF, NCF4, NCSTN, NDRG1, NEU3, NOTCH1, NPC1, NSG1, NTRK1, NUCLEOLIN, OCA2, OPTN, OR51E2, OSBPL6, PACSIN2,
PCSK9, PDIA3, PI4K2A, PI4K2B, PIKFYVE, PIP4P1, PIP4P2, PIP5K1C, PLA2G4B, PLA2G4E, PLD3, PLEKHF1, PLEKHM2, PMEPA1, PPP1R21, PSENEN, RAB10, RAB11A, RAB11B, RAB11FIP3, RAB11FIP4, RAB12, RAB14, RAB15, RAB17,
RAB21, RAB23, RAB31, RAB35, RAB4A, RAB4B, RAB5A, RAB5B, RAB5C, RAB7A, RAB7B, RAB8A, RAB8B, RABEP1, RABGEF1, RAC1, RAP1A, RAP2A, RAP2B, RAP2C, RBSN, REP15, RET, RFFL, RHOB,
RHOBTB1, RHOBTB2, RHOD, RHOU, RILP, RIPK1, RMC1, RNASEK, RNF13, RNF144A, RNF167, RPS27A, RUFY1, SCAMP1, SCAMP2, SCAMP3, SCAMP4, SCAMP5, SCARB2, SLA2, SLC11A1, SLC11A2, SLC15A3, SLC15A4, SLC26A9,
SLC29A3, SLC30A10, SLC30A2, SLC30A4, SLC31A1, SLC31A2, SLC35D3, SLC36A2, SLC39A14, SLC39A4, SLC48A1, SLC5A7, SLC66A2, SLC9A3, SLC9A5, SLC9A6, SLC9A7, SLC9A9, SNF8, SNX1, SNX10, SNX12, SNX16, SNX17, SNX18,
SNX2, SNX20, SNX21, SNX3, SNX4, SNX5, SNX6, SNX8, SORL1, SORT1, SPAAR, SPHK1, SPPL2B, STARD3, STARD3NL, STEAP3, STEAP4, STX11, SYNDIG1, TAB1, TAB2, TAB3, TASL, TBC1D3, TBC1D5,
TCIRG1, TECPR1, TF, TFRC, TICAM1, TICAM2, TLR3, TLR4, TLR7, TLR8, TLR9, TMBIM1, TMEM108, TMEM151A, TMEM151B, TMEM163, TMEM165, TMEM175, TMEM184A, TMEM207, TMEM63A, TMEM63B, TMEM72, TMEM9B, TOM1,
TPCN1, TPCN2, TRAF3, TRAF6, TSG101, TYRO3, TYRP1, UBA1, UBA52, UBAP1, UBB, UBC, UBXN6, VAC14, VAMP3, VAMP4, VAMP7, VAMP8, VPS11, VPS13A, VPS13C, VPS13D, VPS16, VPS18, VPS25,
VPS26A, VPS26B, VPS26C, VPS28, VPS29, VPS33A, VPS33B, VPS35, VPS35L, VPS36, VPS37A, VPS37B, VPS37C, VPS37D, VPS39, VPS41, VPS45, VPS4A, VPS4B, VTI1A, VTI1B, WASHC1, WASHC2A, WASHC2C, WASHC3,
WASHC4, WASHC5, WDR44, WDR81, WDR83, WDR91, WIPI1, WLS, WNT3A, ZDHHC11, ZFYVE16, ZFYVE27, ZFYVE28, ZFYVE9

Gene list: Endosome Membrane (GO:0010008)
